# carbon dioxide transport

Organism: Arabidopsis thaliana
Source: Gene Ontology annotations
Aspect: biological process
Evidence codes: IMP mutant phenotype

The directed movement of carbon dioxide (CO2) into, out of or within a cell, or between cells, by means of some agent such as a transporter or pore.

Genes annotated directly (1):
- PIP1B (plasma membrane intrinsic protein 1B): acts upstream of or within, IMP PMID:21564354

Identifier: GO:0015670
Parent terms: is a gas transport; is a one-carbon compound transport
